Disease: neurogenic scapuloperoneal syndrome Kaeser type
Species: Rattus norvegicus
Database: Alliance of Genome Resources disease annotations
Description: A myopathy characterized by adult onset of foot dorsiflexor weakness, peroneal muscle weakness, scapuloperoneal weakness, and shoulder girdle muscle atrophy that has material basis in heterozygous mutation in DES on chromosome 2q35.
Identifier: DOID:0111551
Synonyms: Kaeser syndrome; scapuloperoneal syndrome, neurogenic type, of Kaeser; scapuloperoneal syndrome type Kaeser; SCPNK; Stark-Kaeser syndrome
Parent terms: is a autosomal dominant disease; is a spinal muscular atrophy; is a myopathy; is a Nervous System Heredodegenerative Disorders
Evidence codes: IEA electronic annotation

Associated genes (1):
- Des (desmin): implicated via orthology, IEA based on DES (Hsa)
